Organism: Homo sapiens
Source: Harmonizome dataset HPO Gene-Disease Associations
Set type: phenotype
Association: gene-phenotype associations by mapping disease genes to disease phenotypes
Measurement: association by data aggregation

Genes (258):
PRKAR1A, GUSB, CEP83, HBA1, GBA1, FOXRED1, ERCC4, SCO2, COA5, B3GNT1, POLG, SURF1, FTO, KDM6A, NF1, DNMT3B, PLG, HDAC6, L1CAM, FGFR3, FKRP, FLNA, MAP2K1, NDUFA1, FNBP4,
AIFM1, IDUA, INPP5E, TACO1, LRPPRC, AKT3, ERCC8, FANCD2, NPHP1, DNAI1, OCLN, ERF, TSC1, CRPPA, ERCC6, NOTCH1, ARL13B, NUBPL, KIF7, TREX1, CILK1, FANCF, CSPP1, ZBTB24, RECQL4,
GLI2, FANCM, COX14, GLI3, CEP290, HYLS1, EGR2, TMEM67, TSC2, COX20, CEP41, PTCH1, POMGNT1, FBN1, DHCR24, FGFR1, PIGV, GALC, POMK, FAM111A, RAPSN, SDHA, FKTN, NDUFV1, RMND1,
NDUFS2, CTSK, EOGT, MTM1, ARHGAP31, ZIC3, FANCG, MED12, FANCL, ARSA, RBPJ, GRIP1, NDUFA2, HRAS, FAM20C, ESCO2, ARSB, SOX9, NDUFS8, FGFR2, GFAP, SMOC1, PTEN, NRAS, CC2D2A,
TCIRG1, PNPO, GFM1, MIPOL1, TMEM216, PTCH2, MAP2K2, SLC25A19, BRIP1, RNASEH2A, BRAF, FUZ, NDUFS7, GNAQ, NDUFB3, PSAP, SLC2A1, PRX, CD59, LIG4, NDUFS6, FANCB, PMP22, LARGE1, ZBTB20,
PYCR1, SKI, NDUFA10, COX7B, OGDH, FRAS1, DMPK, WDPCP, HCCS, SNX10, PRF1, LAMB1, MMACHC, FREM2, B9D1, NDUFAF5, VANGL1, VHL, TMEM231, NDUFA9, DHCR7, NDUFB9, GPSM2, BUB1B, FANCC,
SLC17A5, CLCN7, NDUFAF6, NDUFS4, GPC3, WASHC5, NDUFAF3, SMARCB1, WNT3, VANGL2, IFT172, B3GALNT2, TGFBR2, TYROBP, MPDZ, VSX1, RXYLT1, PDHA1, TMEM138, NDUFV2, DDC, TMEM237, SHOC2, FANCA, GMPPB,
NOTCH2, TP53, RANBP2, ZIC2, FLVCR2, RPGRIP1, BRCA2, OFD1, ALG13, SF3B4, CCDC88C, NSUN2, PTDSS1, NDUFA12, DOCK6, DOK7, COL4A1, COX6B1, SUFU, NDUFAF2, PORCN, POMGNT2, BCS1L, MTRFR, IDS,
RARS2, TH, TCTN1, TTR, POMT2, KRAS, SUMF1, TBX15, MC1R, NDUFS1, FANCE, COX15, POMT1, CCND2, SLC12A6, SLX4, B9D2, TRPV4, CCDC22, COL18A1, PIK3CA, NDUFS3, PIEZO2, ROGDI, NDUFAF4,
B3GLCT, SOX2, FASTKD2, FANCI, RPGRIP1L, CPLANE1, NDUFAF1, RAD51C, AP1S2, ZNF423, B4GALT1, PALB2, MBTPS2, PIK3R2, MTFMT, PET100, CLIC2, HBA2, PHYH, B3GAT3, NDUFA11, RNASEH2B, AMER1, COX10, MPZ,
TNFSF11, MKS1, TGFBR1, KMT2D, TREM2, AHI1, OSTM1, TCTN2

Gene list: abnormality of the cerebrospinal fluid
An abnormality of the cerebrospinal fluid (CSF). (Human Phenotype Ontology, HP_0002921)
Link: http://compbio.charite.de/hpoweb/showterm?id=HP:0002921
